Organism: Homo sapiens
Source: ENCORI (starBase), predicted sites supported by Argonaute CLIP-seq

Targets (1173):
AAK1, AASDHPPT, ABCA1, ABHD2, ABI2, ABL1, ABL2, ABLIM3, AC107871.1, AC118553.2, AC132217.2, ACBD5, ACD, ACOX1, ACSL1, ACTG1, ACTMAP, ACTN4, ACTR3, ACVR2B, ADAM10, ADCY6, ADCY9, ADGRL3, ADI1,
ADIPOR1, ADRB2, AEBP2, AFF4, AGO1, AGPAT5, AHCYL1, AHI1, AHRR, AIDA, AKAP11, AKAP5, AKIRIN2, AKR1B1, AKR7A2, AKT2, AL031681.2, AL033529.1, AL096711.2, AL135905.2, AL353671.1, AL355312.5, AL365205.1, AL445685.3, ALDH3A2,
ALDOC, ALG2, ALKBH5, ANGEL1, ANKFY1, ANKHD1, ANP32A, AP2B1, APOLD1, APPL1, ARCN1, AREL1, ARF4, ARF5, ARFGEF2, ARFIP1, ARHGAP25, ARHGAP5, ARID5B, ARL1, ARL10, ARL6IP5, ARPC2, ASAP1, ASF1B,
ASPH, ASXL1, ATAD1, ATAD2, ATF1, ATG12, ATG5, ATP13A3, ATP2B2, ATP2B4, ATP2C1, ATP5MG, ATP5PB, ATP6V1C1, ATP7A, ATP8A1, ATP9A, ATRNL1, ATXN1, ATXN2L, ATXN7L3B, AZIN1, B2M, B3GAT3, B3GNT2,
B4GAT1, BAMBI, BCAP29, BCAT1, BCL2, BCL2L2-PABPN1, BCL7A, BCLAF1, BICRA, BLOC1S5-TXNDC5, BLOC1S6, BLTP1, BLTP3A, BMP2, BMPR2, BNIP2, BNIP3L, BRI3BP, BRWD1, BTBD1, BTBD7, BTG2, BTG3, BTLA, BTN2A1,
BUB3, C1orf174, C1orf210, C1orf216, C21orf91, C2orf69, C3orf52, C4orf46, C5orf24, C6orf62, C8orf33, CACNA1E, CACNA2D1, CACUL1, CACYBP, CADM1, CADM2, CALM1, CALML4, CAMSAP3, CAPN2, CAPRIN1, CAPZA2, CASP2, CASP3,
CASP7, CAST, CBX1, CBX3, CCDC117, CCDC186, CCDC47, CCDC85A, CCNA2, CCNI, CCNL2, CCNT2, CCPG1, CCR10, CCSER2, CD109, CD164, CD200R1, CD2AP, CD44, CD46, CD59, CD83, CD93, CDC25B,
CDC37, CDC42, CDC42BPB, CDC50A, CDC6, CDCA8, CDH1, CDIP1, CDK5R1, CDK6, CDKAL1, CDKN1A, CDON, CDS2, CDYL2, CELSR3, CEMIP, CENPN, CERS6, CFL2, CHCHD3, CHD9, CHERP, CHML, CHSY1,
CIAO1, CIAPIN1, CITED2, CKS2, CLASP2, CLDN1, CLDN12, CLIC4, CLINT1, CLOCK, CMTM4, CNBP, CNN3, CNOT6, CNOT6L, COA5, COL4A5, COPB1, COQ9, CORO1C, COX5A, CPD, CPOX, CR2, CREB1,
CREBL2, CRIM1, CRKL, CRNKL1, CRTAP, CS, CSGALNACT2, CSNK1A1, CSNK1G1, CTDSPL2, CTNNB1, CTR9, CXCL12, CYB561, DAAM1, DCAF7, DCBLD2, DCP2, DCTN4, DCUN1D1, DCUN1D4, DCUN1D5, DDIT4, DDX3Y, DDX6,
DEK, DENND11, DEPDC1B, DERL1, DGCR2, DHX40, DIAPH1, DICER1, DIPK2A, DKK3, DLAT, DLG1, DMWD, DNAJA2, DNAJB6, DNER, DNM3, DOCK5, DORIP1, DPY19L1, DPYSL2, DRG2, DTX3L, DUS4L-BCAP29, DUSP1,
DUSP3, E2F3, E2F7, EAF1, EDEM1, EEF2K, EFCAB14, EGFR, EID1, EID2, EIF1AX, EIF1B, EIF2S3, EIF4EBP2, EIF4G2, EIF4H, ELAVL2, ELMOD1, ELOVL7, ELP6, EMC7, ENAH, ENOX2, ENPP2, ENTPD6,
EOGT, EPDR1, EPG5, EPHA7, EPM2AIP1, EPN2, EPS15, ERAP1, ERLIN2, ERO1A, ESYT2, ETNK1, ETV5, EVI5, EXOC1, EXOC5, EXOSC6, EZR, F11R, FAF2, FAM107B, FAM117A, FAM120AOS, FAM135A, FAM168B,
FAM169A, FAM171A1, FAM199X, FAM217B, FAM222B, FAM3A, FAM53C, FAM81A, FAR1, FAS, FBP1, FBXL17, FBXL3, FBXO38, FBXO45, FBXW11, FBXW2, FCF1, FEM1B, FEM1C, FHIP2A, FHOD1, FIGNL1, FKBP4, FLRT2,
FLVCR1, FMR1, FNBP1, FNBP1L, FNDC3B, FNIP1, FOSL2, FOXG1, FOXJ3, FOXK1, FOXN2, FOXO1, FOXRED2, FRAT2, FRMPD4, FRS2, FSTL1, FUBP1, FYRD1, FYTTD1, FZD4, G3BP1, G3BP2, GABARAPL2, GABRA1,
GABRB3, GADD45A, GAN, GAPVD1, GARRE1, GDAP1, GHITM, GIT1, GJC1, GLCE, GLOD4, GLUL, GMEB2, GMFB, GNA12, GNA13, GNAI2, GNB1, GNG2, GOLGA4, GOLM1, GOLPH3, GOLT1B, GORASP2, GPATCH8,
GPC4, GPR180, GPR37, GPR63, GPRASP1, GPRASP2, GPRC5A, GRAMD2B, GRB10, GRIA2, GRIA4, GSE1, GSK3B, GSKIP, GTF2E2, H1-0, H2AZ2, H3-3B, HACD2, HAPSTR1, HCFC2, HDAC2, HDIP1, HECA, HECTD4,
HHIP, HIF1A, HIF1AN, HIPK1, HMGA2, HMGB3, HMGCR, HMGN1, HNRNPA0, HNRNPA2B1, HNRNPC, HNRNPLL, HOPX, HSP90AA1, HSPB8, HTATIP2, HYOU1, ICAM1, ICMT, IDI1, IGF2, IGF2BP3, IL13RA1, IL1B, IL6ST,
ILF3, INHBB, INO80, INO80D, INSIG1, INSIG2, IPO9, IRAK1, IRF2BP2, ITGAV, ITGB1, ITGB8, ITPKB, ITPRID2, ITPRIPL2, IVNS1ABP, JADE1, JAG1, JCAD, JMJD8, KAT7, KATNAL1, KATNBL1, KBTBD8, KCNG3,
KCNJ2, KCTD10, KCTD12, KCTD16, KCTD20, KCTD3, KCTD9, KDELR1, KDM2B, KDM5A, KHDRBS1, KIAA0408, KIDINS220, KIF1B, KIF3A, KIF3B, KLF11, KLF12, KLF3, KLHL9, KMT2A, KPNA1, KPNA3, KPNA4, KPNA6,
KRAS, KSR2, LAMP1, LAMTOR3, LARGE1, LARP4, LBR, LCOR, LDB2, LDLR, LDLRAP1, LGALSL, LIFR, LIMD1, LIN28A, LIPA, LITAF, LMBR1, LMO3, LMTK2, LPCAT1, LPIN2, LPL, LRATD2, LRP11,
LRP8, LRPPRC, LRRC58, LSM11, LZIC, MACIR, MAF, MAFK, MAGOHB, MAGT1, MAN1C1, MAN2A2, MANBAL, MAP1B, MAP3K20, MAP3K21, MAP4K4, MAPRE1, MARCKS, MARCKSL1, MBD2, MBLAC2, MBNL1, MCAM, MCFD2,
MCL1, MDM4, MED1, MED28, MED29, MEGF9, MET, METTL16, METTL21A, MEX3C, MEX3D, MFAP3L, MFN1, MFN2, MGA, MGAT2, MIB1, MIGA1, MINDY2, MINK1, MINPP1, MLEC, MLLT11, MMAB, MMS22L,
MORF4L2, MOXD1, MPDU1, MRFAP1, MRPL19, MRPS10, MRPS16, MRPS25, MRPS30, MS4A1, MTHFD2, MTHFSD, MTMR4, MTPN, MTRR, MTURN, MXD1, MXI1, MXRA7, MYCN, MYNN, MYT1L, MZT1, N4BP1, NAA15,
NAA50, NAB1, NABP1, NADK, NADK2, NAP1L1, NAP1L5, NAPB, NARS1, NAT9, NAV2, NBEAL1, NBR1, NCEH1, NCOA3, NDFIP2, NDUFC1, NDUFS1, NEBL, NECAP1, NECAP2, NEDD4, NEFL, NEK6, NEK9,
NEMP1, NETO2, NEXN, NFASC, NFAT5, NFATC3, NFE2L1, NFIA, NFIB, NFIX, NHLRC3, NHSL3, NIBAN1, NID1, NIPAL3, NKD1, NLK, NNT, NOLC1, NOVA1, NPAS2, NPLOC4, NPTXR, NR3C1, NRARP,
NRAS, NRCAM, NRF1, NTRK2, NUAK2, NUB1, NUBPL, NUCLEOLIN, NUDT11, NUDT16, NUFIP2, NUP160, NUP42, NUP43, NUP58, OAT, OAZ2, OGA, OLFM3, ONECUT2, OSBPL8, OTUD4, OTUD5, OTUD7B, PABPN1,
PACSIN2, PAFAH1B1, PAICS, PAIP1, PAIP2, PAK2, PAM, PANK3, PARD6B, PBXIP1, PCDH17, PCGF5, PCGF6, PCMTD2, PDCD6-AHRR, PDE10A, PDE12, PDE8A, PDIA3, PDIA6, PDLIM1, PDPR, PECAM1, PFKFB3, PGAM1,
PGAP1, PGM2L1, PHC3, PHF1, PHF13, PHF6, PHLPP2, PHTF2, PI15, PIGM, PIKFYVE, PIM3, PIP4K2A, PIP4K2B, PITPNA, PKD2, PLD1, PLEKHA1, PLEKHB2, PLPP3, PLS3, PMAIP1, PMEPA1, POLDIP3, POLR2M,
POLR3D, POU3F3, PPIB, PPIL4, PPM1A, PPP1CB, PPP1R12B, PPP1R15B, PPP1R16B, PPP2CA, PPP4R3A, PPP6R2, PPTC7, PRAG1, PRDM1, PRDX3, PREPL, PRICKLE2, PRKAA1, PRKAA2, PRKACB, PRKAR1A, PRNP, PRPF4, PRRC1,
PRRC2C, PSD3, PSEN1, PSMD12, PTAR1, PTGFRN, PTP4A1, PTPN11, PTPN12, PTPRJ, PTTG1IP, PUM2, PURB, QKI, QRICH1, RAB10, RAB11A, RAB12, RAB22A, RAB2A, RAB30, RAB3B, RAD18, RAD21, RALBP1,
RAN, RAP1A, RAP2A, RAPGEF2, RAPGEF5, RASSF2, RB1CC1, RBAK, RBBP5, RBBP7, RBFOX2, RBM12B, RBM26, RBM39, RBM4, RBM8A, RBPJ, RC3H1, RCC2, RCN2, REEP3, REEP5, RELCH, RERE, REV3L,
RFFL, RFWD3, RGMB, RGS4, RHNO1, RICTOR, RIDA, RIGI, RIMKLB, RLIM, RMDN3, RMND5A, RNASEH2C, RNF10, RNF103, RNF11, RNF138, RNF144A, RNF145, RNF169, RNPS1, RO60, ROBO1, ROCK1, RORA,
RPE, RPIA, RPL15, RPL23A, RPL28, RPRD1A, RPS23, RPS6KA3, RPS6KB1, RRAGC, RRP15, RSF1, RUNX1, RUNX3, RYK, SALL1, SAMD4A, SAMD8, SAR1B, SAV1, SBNO1, SCAF11, SCD, SCP2, SDAD1,
SDC1, SDC4, SEC14L1, SEC22C, SEC24A, SEC24B, SEC62, SEH1L, SEL1L, SELENOF, SELENOI, SELENOT, SEMA4C, SEMA6A, SENP2, SEPTIN2, SERBP1, SERINC3, SERP1, SERPINE1, SERPINE2, SERTAD2, SETD5, SETD7, SETX,
SGCB, SGMS1, SGSH, SGTA, SH3PXD2A, SH3PXD2B, SHC1, SHLD2, SHPRH, SIAH1, SIK1, SIKE1, SIRAL2, SIRPA, SIX4, SKA2, SKA3, SLAMF6, SLC12A2, SLC16A1, SLC16A3, SLC1A3, SLC1A5, SLC22A15, SLC25A24,
SLC25A27, SLC26A2, SLC30A7, SLC38A1, SLC38A2, SLC39A14, SLC41A3, SLC44A1, SLC44A5, SLC5A3, SLC66A3, SLC71A1, SLC7A11, SLC7A2, SLF2, SMAD1, SMAD3, SMAD4, SMAD5, SMAD9, SMAP2, SMG1, SNRNP200, SNTB2, SNX16,
SNX24, SNX30, SOAT1, SOCS2, SOCS4, SOCS5, SON, SORL1, SOS2, SOX13, SOX4, SP1, SPATA2, SPIN1, SPINT2, SPOCK3, SPP1, SPPL3, SPRED1, SPRY4, SPTBN1, SPTBN2, SPTSSA, SRD5A1, SREK1,
SREK1IP1, SRP9, SRPK1, SRPK2, SRRM1, SRSF1, SRSF2, SRSF6, SS18, ST3GAL2, STARD4, STARD7, STAT1, STC1, STK38L, STK4, STX16, STX2, STX3, STX6, STYX, SUB1, SUGP2, SUPT20H, SURF4,
SUZ12, SYN2, SYNGR3, SYPL1, SYT1, SYT4, TAB2, TADA1, TAX1BP1, TBC1D13, TBC1D20, TBC1D24, TBC1D5, TBC1D9, TBL1XR1, TBP, TCF12, TCP1, TEAD1, TECPR2, TENT5C, TERF2IP, TET3, TFAP2A, TFPI,
TFRC, TGFA, TGFBR1, TGOLN2, THAP6, THRB, TICRR, TIMP2, TLCD3A, TLK1, TM9SF2, TMBIM6, TMCC1, TMED10, TMED5, TMEM123, TMEM129, TMEM130, TMEM177, TMEM181, TMEM203, TMEM237, TMEM245, TMEM263, TMEM41B,
TMEM47, TMEM52B, TMEM87B, TMTC1, TMTC3, TMTC4, TNFAIP1, TNFRSF21, TNKS2, TNPO1, TNPO2, TNRC6A, TNRC6B, TOB1, TOMM6, TOP2A, TOR1AIP2, TP53INP1, TPGS2, TPRG1L, TRA2A, TRAF6, TRAK2, TRAM2, TRAPPC14,
TRAPPC3, TRAPPC8, TRIB1, TRIB3, TRIM23, TRIM25, TRNT1, TRUB1, TSNAX, TSPAN13, TSPAN14, TSPYL4, TTC31, TTC33, TULP4, TXLNA, TXNDC12, TXNDC5, TXNRD1, UBE2D1, UBE2D3, UBE2J1, UBE2K, UBE2Q2, UBE2Z,
UBFD1, UBQLN2, UBR1, UBR4, UBTF, UBXN2B, UHMK1, ULK2, UNC119B, UNC13A, UNC80, UNKL, USP14, USP31, USP33, USP37, USP7, USP8, UTRN, VAPA, VCP, VEGFA, VGLL3, VMA12, VMA21,
VPS13D, VPS37A, VPS37C, WASHC4, WASL, WBP11, WDFY1, WDR36, WDR43, WDR82, WNK1, WNT5A, WWC2, WWP1, XIAP, XPO4, XRCC5, XRN1, YAP1, YES1, YOD1, YTHDF1, YTHDF2, YTHDF3, YWHAB,
ZBTB10, ZBTB18, ZBTB33, ZBTB34, ZBTB38, ZBTB41, ZBTB44, ZBTB8A, ZC3H12C, ZC3H6, ZC3H7A, ZC3HAV1, ZC3HAV1L, ZCCHC2, ZCCHC24, ZDBF2, ZDHHC2, ZFAND4, ZFHX3, ZFP36L1, ZFP36L2, ZHX2, ZKSCAN8, ZMAT3, ZMPSTE24,
ZMYM2, ZNF107, ZNF148, ZNF207, ZNF248, ZNF25, ZNF264, ZNF33A, ZNF460, ZNF543, ZNF585A, ZNF618, ZNF680, ZNF697, ZNF706, ZNF708, ZNF714, ZNF772, ZNF776, ZNF805, ZNF845, ZNHIT6, ZYG11B

microRNA: hsa-miR-888-5p
